DNA-3'-diphospho-5'-guanosine diphosphatase activity
Saccharomyces cerevisiae S288C, Gene Ontology annotations

Catalysis of the reaction: a 3'-end 2'-deoxyribonucleotide-3'-diphospho-5'-guanosine-DNA + H2O = a 3'-end 2'-deoxyribonucleotide 3'-phosphate-DNA + GMP + 2 H+.

Identifier: GO:0120108
Synonyms: DNA-3'pp5'G guanylate hydrolase
Parent terms: is a pyrophosphatase activity
Aspect: molecular function
Evidence codes: IEA electronic annotation; ISS sequence or structural similarity

Genes annotated directly (1):
- HNT3 (DNA 5'-adenosine monophosphate hydrolase): enables, IEA; ISS
